# ZNF416

Organism: Homo sapiens
Source: Harmonizome dataset JASPAR Predicted Human Transcription Factor Targets 2025
Set type: transcription factor
Association: target gene-transcription factor associations predicted using known transcription factor binding site motifs
Measurement: association by computational motif search

Genes (2500):
H4C15, TRPM4, PEAK3, IL3RA, RBM14-RBM4, CERS3, KYAT1, SLC39A13-AS1, H2AC11, CSNK1E, MUC5AC, ALPP, PEMT, DGCR6L, CTDSP1, GFAP, PRR20E, MRPL37, GPD1L, TNFRSF6B, TRMU, FCMR, ARPIN-AP3S2, NFATC4, PDE4C,
MUC12, GATB, PDILT, CABP4, TBC1D3I, TACR1, EPX, PIKFYVE, SPDYE18, TBC1D3G, POU2AF1, KLKB1, SPNS1, TRARG1, CETP, LEPROT, AGXT, LLGL1, MMP12, GALR3, CRYZ, TRIM6-TRIM34, RNASE1, EVPL, MUSK,
INSL3, KLC3, MSN, PNPLA5, SLC46A1, FAM9B, NIBAN2, MSLN, TRPM2, RSPH6A, LGALS9C, CERCAM, TSPO, NUTF2, INSC, CMTM7, PLPPR2, ZBTB48, AK8, ALPG, TMEM239, KRTAP5-11, PEDS1-UBE2V1, ENTHD1, HSFX4,
RASL10A, SPAM1, BLTP3B, UGT3A2, SLC25A37, OSBP2, SERPINA3, NTN5, RRAD, XIRP1, SH3D19, CEP170, STPG3, THY1, ERVV-2, PROC, S1PR4, TSPAN32, NPDC1, PRAMEF19, PDIA6, PRAMEF18, DUT-AS1, THRA, ASPDH,
JOSD2, OR52B6, CD7, TBX22, ING3, RNASE7, TYW3, PLCB2, STMP1, ITGA11, GRIN3B, GNPDA1, BEX2, CRIPTO3, UNC13D, TASOR, KIF1C-AS1, HPX, H3C7, RORA, VAV1, SRRM5, TMC8, ADPGK, FZR1,
SMIM10L2B, GLI4, GDNF, TIFAB, ESR1, CCL24, CCM2, PID1, RAB43, C1QTNF1, FCRLB, NFILZ, NECAP1, GAL3ST3, C4B, C4A, OAS2, CENPT, UGT1A7, KNCN, PYY, NAGS, KRTAP12-2, GLDN, TNPO3,
ETV4, FIRRM, LACRT, LRP5, GPR15LG, ORAI2, MOGAT3, PXDNL, LCN12, BCAN, CD164L2, SEC14L2, LCE3D, PEDS1, HS3ST2, GPD1, ZNF134, PCYT1B, ZNF761, KREMEN2, STXBP1, PMPCB, SH3TC1, COQ8B, ATP6V1C2,
OGFOD2, ASMT, LSMEM2, SH3BP2, TRIM2, SYNGAP1, MAFF, SH2B2, PRR23D2, FSCN1, EFEMP2, SCGB2A1, TMEM38A, ANXA8L1, LIMK1, ZNF593, OR4D2, KIFC2, ZNF83, PLEKHN1, SCOC, ZNF649, ARHGAP33, IL10, CXCR3,
EIF3B, VSIG2, PMAIP1, PADI6, ZIM3, POTEB3, FMR1NB, MUC20, ZNF140, ECSIT, VPS25, SPPL2C, TSPAN3, LHFPL3, TCF12, LYZL2, ACTL8, ZNF160, KLHL33, DHDDS, CNTN2, CCDC69, UBL4B, GGTA1, KRT15,
ZBTB8A, SCGB1C2, CDPF1, BPIFB2, RAMP2, FCN2, ALK, PTPRA, CCER2, INCA1, ACTG1, GPR37L1, NUDT4, KRTAP11-1, LIPE, RAB3IL1, KCNN1, TMEM265, PHYKPL, RNF223, SERPINA1, BPIFB4, STAT5A, GGT6, SFTPA2,
FYCO1, CCL22, ABHD16B, SRSF11, LRRC40, CD93, TBX19, NLRP2B, MRPL41, LTBP3, CLASP1, HSPA14, MSANTD7, MYOZ1, MEAK7, CHID1, DNAJB1, GPATCH1, PRRT1B, LITAF, SPADH, NRDE2, SPMIP8, TAF11L11, POLR1A,
MT4, PDHX, VWA1, TICAM1, EVI5L, PMS2, AIMP2, NR2E3, KRABD1, TOR4A, TAF7L, RAET1L, OSBPL3, SYMPK, PLCE1, GRM4, ZNF724, LRTM1, PERM1, SIGLEC6, MUCL3, CACNA1F, F13A1, GYPE, BCL11B,
NPY4R2, KRTAP2-3, RAB7B, NDUFB5, UBL4A, BLVRB, PRDX4, ADGRE5, PADI4, SMG9, FPGS, PARG, PALD1, CDKN2B, CPSF4L, MPZ, OSBPL2, NUSAP1, ARMC5, PTCD1, ATP5MF, ATP5MF-PTCD1, PSAPL1, KCNJ14, NANOS2,
RIN3, LIN52, WNT3, WNT9B, CSTB, CLN6, PRKCSH, POU2AF3, STXBP6, AREG, ALDH1A3, GLOD5, TMEM63C, TFPI, SERPINA2, NPIPB15, C1RL, ZNF467, OPN1MW3, CCZ1B, CNRIP1, RRAS2, GMIP, NMRK2, CHRND,
VSIG8, SLC10A1, PADI2, HAL, OR51A4, SUPT20HL2, ALOX5AP, FAM217A, ETS2, DZIP1, FRY, SLC26A9, CDHR4, HSD3B7, KLHL30, GLIS2, RPUSD4, SIRAL1, PRAMEF13, PRAMEF14, MEIOB, MYO7A, CMYA5, GLYATL2, BBS1,
USP25, PLCB3, FAM221B, ARL11, JUN, SMIM7, GSTT4, PIGU, THEM5, TBC1D15, BCL2L2-PABPN1, UGT1A6, FMNL3, PITPNM1, SLC6A14, LPAR6, S100A6, COBL, PPP1R14D, OASL, TEX22, FAM25G, ZNF213, TMEM132A, POLD4,
NPTN, DENND2D, ASB10, TBC1D3, TBC1D3B, STEAP1, FBLN2, NCF4, ALOXE3, GCC1, B4GALNT1, GGTLC2, STARD9, SMIM41, ZFAND2A, FAM167B, MYOM3, CEP135, TBC1D3L, NOL12, CD8B, CLCN4, VTCN1, COX5A, PDZD7,
EEF1AKMT4-ECE2, HERC3, BLTP1, ZNF417, ABHD14A, KIF7, STMN3, IRAK3, SCART1, CBY1, SF3B2, MRPS35, PLOD1, MOCOS, CD79B, MYEOV, RASSF7, RHBDL3, NDUFS2, SLC25A47, MON1A, PIWIL1, BTNL3, PPM1K, GRIFIN,
ABCF2, H2BC6, SMTN, MAP3K8, CYP4A11, LMNTD2, TPI1, TSPY10, METTL8, IL27RA, TPRX2, SNF8, BEX5, IL27, RNF13, PGRMC1, CYP46A1, PDGFB, PKNOX2, CLEC4F, SLC12A8, ZNF479, ZNF444, S100A11, DUSP12,
NDUFAF3, RBM15B, TNNI1, OR51S1, RGS16, BTBD19, ZNF74, MISP3, RCOR2, TFAP2E, CTNND1, BTBD18, CEMP1, SH3GL1, GRAMD4, JAM3, EFCAB6, CLDN14, MAST3, SLC25A42, DEFB104B, BGN, SLC22A8, LCE3E, EIF1B,
HDHD3, PTK6, IL22RA1, HDAC2, SDSL, CLCN2, REXO2, CLEC20A, RIPK1, ZNF219, RBMY1D, PPM1N, NGEF, NFASC, GTF3A, SLC8A3, MUSTN1, SPMAP2, AP1G2, SULT1A2, MT1X, MCCD1, SAT2, MGAM, KCTD21,
PLA2G4F, RPL37A, KCNJ5, CD79A, COX6A2, TRPM6, TAF11L12, MSANTD4, TMEM260, VIL1, ACOT12, PNKD, NQO2, ATP13A2, SLC4A8, SLC16A5, MICOS13, CDH4, RCAN2, PROB1, ACP7, TRIB3, APOBEC3B, MUC2, PRAP1,
BBS2, NAALADL1, STRA8, POM121L2, OR7A5, LRRC49, SLC37A1, CDHR1, MLC1, LYPD2, SIGLEC11, MRPL19, PRKCH, CPED1, HYPK, POLR2K, UQCR11, FSCN3, GEMIN8, TAX1BP3, IFTAP, PRKCZ, CD27, XCR1, DCD,
GPR35, PRSS53, SH2D2A, OR52N2, HEY1, NRP1, ABCG5, TIMP2, ZNF625, AURKB, RASSF10, HLCS, XAF1, XAGE3, MED12, KLK9, PDAP1, BUD31, ZNF26, NAT10, KISS1, CTNNA1, CDNF, PTPMT1, SSH3,
RTP5, GJD3, PDE6B, M6PR, LRRC8E, CENPS-CORT, TEX44, TRIM29, MAGEC2, CCDC200, CALR, NUFIP2, RELB, CLCF1, SLC35B1, CCDC32, AP5Z1, RXRA, NDUFV1, REC8, GPT2, B3GNT7, PANX3, USH1C, GGTLC3,
CSE1L, WDR35, APOBEC3H, NCR1, MRLN, PSMC2, LYNX1-SLURP2, HHIPL2, PSD3, LGI3, SFTPC, PTCD3, PRRC2B, IGFBP4, DHFR, MRPL51, CCDC33, WHR1, USP7, PIGW, CLN3, WNT4, MLXIPL, BCL3, ZXDB,
IKBKE, NEUROD2, OR7C2, LPCAT1, CERS1, UCMA, NR1I3, GTF2H5, VPS37C, RBP4, SERAC1, PPAN-P2RY11, RNF181, FLII, IMPA1, AMDHD2, NFU1, FLNA, KRT71, AURKAIP1, NOL6, MARS1, FAM90A1, CLDN15, FAM236C,
PRSS8, PTP4A3, RPL31, HPD, SGCA, CRYGD, NLRP9, FOLR3, EHD1, FPGT-TNNI3K, GAS7, UBQLN3, EBF4, GUCY2C, DPP7, BAK1, SWAP70, ZBTB47, NPIPA2, CNN1, TSSC4, GDAP1L1, GCNT2, GNB5, RNF43,
SCGB1D1, WDR5, SH2D3C, KRT16, SUSD2, ZNF500, SLC22A2, RNASE3, SLC30A5, PLXNA1, RNASE12, CEACAM21, TMEM127, MORC3, GATC, KIF1C, KCNMB1, TRIAP1, KIAA1958, OTOS, LRRC37A3, ZP3, SH3GL2, DNAJC7, TGM5,
TAC4, GASK1A, MAN1A1, RAP1GAP, CAMK2A, CAPNS1, LLGL2, NAT16, TACR2, MRPL58, APOBR, SHISAL2A, PTAFR, COX4I2, ZNF638, FBXO16, SLC6A4, REEP5, TMEM101, KRT31, MSI2, SFTPD, FKBP4, LYPD3, MROH7,
LDHAL6B, ACOT11, TMEM63A, MCOLN1, BMP8A, OR6B3, UGT1A8, SDCBP2, SLC25A15, TIE1, OXR1, NPIPA6, KDELR2, SPDYE5, SPDYE21, FGF18, KCNH8, IL12B, TXN2, FIGNL2, WIPI2, PEX11G, DLX2, GOLT1A, A1BG,
KCND1, FHIP1A, GIPR, CD151, TRAF3IP2, KRTAP2-2, IRX6, CXCR2, TMEM59L, CRLF1, INF2, RCC1, FILIP1L, SGPP2, ACADS, MAP1LC3A, AMH, QRICH1, FPR3, H2BC4, MRPL47, CLDN9, FANK1, DHX32, FAM180B,
BPNT1, CTLA4, FAM199X, BAIAP2L2, PSG8, SOAT1, TARDBP, CLIC3, PHGR1, RWDD4, KCNAB1, CLEC4C, CDH17, MEIKIN, GLI1, MAP3K3, OR52E1, TAF11L2, DEFB103B, SPDEF, TMC4, ZNF70, ZNF48, FUNDC2, CIMAP2,
CCDC188, DDO, PRTN3, CLCN5, PIGO, GMCL2, NPC1, ACP5, PCDH7, PLA2G4E, NSUN7, PER2, PAFAH1B3, GNAI2, NECTIN4, YME1L1, NOTCH2NLB, MYOD1, CYP4F11, TMEM192, DIS3L2, LOC112694756, ARHGAP23, NDUFAF6, CPPED1,
HINT3, RAB33B, OR51F2, MESP1, TMPRSS6, CHRNB4, DEGS1, TRAF4, FXYD6-FXYD2, RIMBP3B, ARHGAP27, FXYD4, GDA, ATF3, XAGE1A, RBFA, ZNF558, INSR, TMEM231, MATN4, PTH2R, IL11, ZSCAN2, PTH1R, RNF141,
RIPOR1, LAMP3, ZNF429, ZNF358, MCM7, RALGAPB, SLC25A10, ZNRF3, POLK, PCCB, ADGB, MIURF, NHSL3, NOTCH2, LYPD8, RAD51D, FNDC8, ALDH6A1, ZMYND12, FOXR1, GLYAT, GPR88, COL27A1, TIGD4, SP2,
FFAR2, TFIP11, RTP3, FBXL6, INTS12, LASP1NB, TSGA10IP, FBXO9, CD40, MUC17, SPTY2D1, SLC39A13, INSRR, CTPS1, RBP3, ALLC, GSX1, NEU2, SEPSECS, BLVRA, ARHGEF37, FCHO1, VARS1, RSPH3, CYP27A1,
POTEF, CLEC17A, CADPS, FABP9, USP1, ZNF569, FOXA3, INA, KANK1, MOGAT1, RGPD1, CCDC9, SLC13A5, ARPC1B, LDHAL6A, FANCG, FMO3, REM2, MAP1S, PCDHB16, POLR2H, NUDT22, LIFR, OR5K4, ELAPOR1,
PVALEF, LRRC34, LRRIQ4, MROH5, ZNF132, ADGRG5, SPDYE8, MRPL42, PFKFB3, ANKRD2, MUC16, INO80E, THRSP, KCNK7, KIT, GALT, TMT1B, FRMD4B, SH3BGRL, HMGN5, ENTPD2, GLYR1, ACOT8, PHGDH, TRAM2,
CYP17A1, KIAA0232, NTRK1, TMEM131, ARSD, PROM2, OR11A1, EMC6, TNFSF13, SLC26A7, POLR3D, DTD1, ERC2, IL31, COL4A4, COL4A3, SPDYE2B, SPDYE1, SPDYE2, S100A8, RPS27A, TSSK2, SIKE1, LAMB1, ENTPD3,
TMPRSS2, RYR1, KCNK4, POTEA, CFAP97D1, RNF186, CARD11, SLC25A6, CRACD, TMEM184B, STARD8, HRNR, MAB21L1, TLDC2, ZSWIM3, EHMT1, ANKRD52, PKM, GPRIN1, TJP2, TIAL1, FXYD7, LGI4, CCNL1, VSIR,
TJP3, NICN1, MAMDC4, SPACA9, PRIM2, FAM151A, DYNLT1, PLGLB2, APOBEC3A_B, PYURF, PIGY, PRAMEF26, SYNC, DPRX, KRT8, LOXL1, OR2Z1, WNT8A, TRPV3, HSPB3, ARL17B, SDHA, CCDC127, WASL-DT, PON3,
DLK1, HEPACAM, LRFN3, RNASE13, PRODH2, NTNG2, ZNF443, HSD3B1, MYMK, DHX35, SCNN1G, TNFRSF1B, NEK8, LFNG, MAGEA9B, PSMA7, MTCL3, UTP20, APOBEC4, SEZ6, MIMS2, ZNF485, PRR33, PER3, GGNBP2,
CIB4, AFF4, DISP1, PLPPR3, ZNF114, IL34, ANK2, GID8, FER1L6, RBX1, FAM227A, ELMO3, NAPEPLD, EVPLL, ALAD, PAQR7, ACY3, H2AB2, ACTN2, RBMY1B, FHL2, NTSR2, CDC42SE2, CMTM4, CHD6,
ZNF414, HPGDS, NRSN2, ARPP21, CANT1, SSBP3, IQGAP1, MYO3B, MEIOC, SCP2D1, FKTN, AIFM3, IFNAR2, ADA2, PKD1L3, OR51G2, SNCG, MMP8, PTGIR, ZFP36, TFF3, TEAD4, CEP104, NT5DC2, KCNK16,
S100A7, DYDC1, BGLAP, POPDC1, CRABP2, HBE1, OR51B5, GZMK, HBG2, RBAK-RBAKDN, DPPA5, SLC17A4, KAT8, SPINK8, CIROZ, BCL2L11, CYP3A43, CCL17, TAGLN, LRRN4, TEX29, TLX1, SPCS1, PIMREG, CHST11,
SLC26A11, ATAD2, KHDC3L, BIRC7, PASD1, NF2, KIRREL2, HSD11B1L, CBFA2T3, CDH15, CNKSR3, DNAJC11, USP35, CCIN, TMEM95, TMEM191B, AZGP1, SMIM21, TELO2, FAM174C, ERMAP, SFTPB, CD33, SLPI, IL9R,
PTRH1, RPF1, RHOA, ATP6V0B, CCDC24, KCTD11, LMBR1L, KLHDC7B, GJA9, LVRN, GPR21, TEX13A, SLAMF9, FOXC2, CCDC154, NUTM2F, ZNF292, UTP11, SIGLEC14, NELFB, SIGLEC5, OR1L8, CARNS1, TMEM74B, ADGRE2,
IFNL2, CLIC6, SMIM12, MT1H, ZNF91, TEX35, RTL6, MAOB, KCNJ18, IL17F, RPP38, REPS1, PLIN5, RPAP1, LRRC24, GCNT3, CAPN2, HSPB9, CLEC2D, TTC39B, LY6K, CHRNA2, INSIG2, MRC1, CCNYL1B,
PLEKHB2, DDX25, KMT2E, GPRC5D, FASLG, POP7, ZNF516, ZNF469, IFNA1, NOMO2, LDB2, E2F3, PIAS2, ADA, ATP6V1G2, MRPL43, MAPK3, HOOK3, CNN3, HPCA, CALCOCO2, FN3KRP, PRAMEF33, BBC3, LSM10,
RIPK3, PAGE4, SALL4, CDCA3, PTCRA, PYCARD, CFH, FDFT1, RNF19A, KRTDAP, CTNNBL1, SPRY4, ARHGEF18, E2F7, NMU, MYH6, PRRG1, HAVCR1, NBEAL2, CHAC1, FCGR2C, COG8, NLRP7, GOLGA8B, WDR82,
CD248, SELENBP1, SPAG4, HDAC1, CCL21, CTF1, CYP2A13, ORM1, CYGB, SEC14L3, CTXND1, POU6F1, TBX10, STAP2, EDDM3A, MLLT1, SPARCL1, VASN, SLC4A1, GALNT14, KRT40, MAP2K1, TUBA3E, TMEM39B, ADH7,
SEC23A, MX1, NUAK1, PLXNB1, PLEKHG3, KRTAP3-2, TSPAN7, UBA52, CUZD1, STYXL2, PLCL1, CALML5, KIF17, FUS, OR52J3, TNFAIP1, ERN2, DMWD, TMPRSS9, OR10R2, VEZF1, PPP1R16B, ACD, TCAP, ARID5A,
PAX3, NUDT4B, IGFBPL1, NSRP1, OR5C1, CAMTA2, GJB5, LCN8, PARM1, ADPRHL1, SLC75A1, ZNHIT2, NPFF, GREP1, PLBD1, POFUT1, PLAGL2, CALHM2, DOC2A, WNT5A, CSF1R, HMBS, ANKRD55, ITGB4, UGDH,
A3GALT2, MSH2, PAQR6, FRMD7, MLNR, DCANP1, LPAR5, OPN1LW, LPP, TSLIG3A, CIMIP2B, SLC37A4, NYNRIN, LOC107985101, FOXS1, ELMOD1, SDR39U1, PEPD, RALGPS1, HLA-DQB2, FZD8, CFAP43, PDLIM3, LRRD1, DLGAP4,
OR1J2, TCAF1, ZNF254, P3R3URF, LNCEGFL7OS, TTLL10, ASB16, KLHDC9, SMIM38, RGS11, DNAJC4, BRSK1, TBX4, TSPAN6, HSD17B1, KCNA10, DUSP28, HSDL1, DNAAF1, NOSIP, FAM222B, HCN4, PSG9, KRTAP12-1, CES4A,
NR4A1, CFAP73, HS6ST2, DRD4, ATOH1, FSD1, KHDC1, TYROBP, CFAP20DC, TBC1D3E, AGA-DT, DEFB116, LOXL3, ADAMTSL3, IDH1, TBC1D3K, KRABD3, FAM187B, TSPAN9, B3GNT5, LEKR1, PRSS56, ZSCAN25, KCNB2, DNMT3L,
PSTPIP1, KIAA1143, REEP2, KIF15, CRYGB, BCL9L, DRC11L, PEAR1, GATA6, TBC1D25, NOTCH4, NRN1L, SCD, SHKBP1, BUB1B, SIRPB2, SAXO1, PPIL3, GPR62, SLFNL1, PTEN, SEPTIN4, SIAH1, SLITRK2, GALNT8,
WTIP, SLC4A9, SLC5A9, GCGR, PMEL, LCE3B, H2AC19, HOOK2, SLC39A2, GRID2, PLCG2, TEX13B, TSPAN16, OR2H1, DDTL, ANKRD13D, FMO4, CEND1, NKD2, CLEC3B, ARNT2, CRTC1, SLC34A1, CRCT1, TP53TG5,
ST3GAL4, BLNK, WFDC12, MYOC, SMPD4, SFR1, YIPF7, RASL11A, SLC28A3, COLEC11, RHOBTB2, MYOZ3, ZNF502, MLLT11, MAGI2, CISH, MAPKAPK3, RGS14, PLPPR1, EMB, TRIM14, LPIN3, OVCH1, PNMA5, ZNF331,
XG, AQP6, CACNA1B, MMACHC, SLC48A1, KRT5, SYTL3, SNX7, ARTN, GALNT18, ORM2, KRT6A, PDCL3, ORMDL3, CORT, FCN1, PRMT3, PMEPA1, LRP2, FNDC3B, H2AP, NQO1, ADAM33, PTPRS, CRYBB1,
SLC24A5, ALG5, KRTAP16-1, SHD, MRPL16, HELQ, MRPS18C, OR4B1, CACNA1G, N4BP2, OBP2B, HTRA2, ZNF790, ATIC, CABP5, LYNX1, MSH6, NAV2, CCDC90B, LILRA6, ZAN, ZNF723, LIPT1, MRAP, TGM6,
EDDM3B, LRCOL1, DOHH, OR7C1, MGRN1, THBD, KCNQ3, TM7SF2, GUCY2D, MDM4, SMOC2, TBX5, CD200R1, SPTLC1, CSTF3, CNFN, DNASE1L1, CARTPT, PDE4A, GPR179, ZNF180, ZRSR2, GAGE12C, GAGE1, GAGE13,
RTEL1, GAGE12H, GAGE12J, GAGE12D, GAGE12E, GAGE12F, GAGE12G, GAGE2A, VPS26C, MEGF10, ANKLE1, DIO2, FOXL2NB, IER2, FOXL2, CALML4, THAP7, CD99, ICMT, CTR9, OVOL2, SPRYD3, KLHL10, PATL2, MORN4,
PITRM1, ZDHHC18, CAVIN2, GPX4, FAM110D, RMND5B, IGF2, APOC3, SH2D4B, NEFM, MYZAP, SPOCD1, SPRR2G, BTBD17, NKAP, RAB11FIP4, PRAF2, FCF1, FTMT, AREL1, NPIPB7, DPH1, SBF2, PAX2, TINAGL1,
PPIL1, CHAC2, PRDM1, MKLN1, OR2S2, SMIM39, CYP27B1, PRSS50, ZNF561, CROCC, TMBIM4, SHOX, POLGARF, TRAIP, ICAM5, RHBDF2, MSRB1, PRMT1, RPL15, CPEB4, KLHL27, CLCNKA, ATG12, OR51B6, SHISAL2B,
PGPEP1L, KAT2A, ARMH3, ZIM2, TAS2R41, PEG3, GLRB, TCHP, BICDL1, DHX15, NANOGNB, KRTAP5-1, CTIF, SPTB, DENND2A, CAPN9, CELSR2, RAI2, RAB5IF, TPSD1, OR10H5, RSKR, PYDC1, MS4A13, OR6V1,
RNASEH2B, YJU2B, LRRN3, TRIM21, DBX1, ADAM32, TRIM69, SPMIP5, CIAO1, GOLIM4, LY6G6F, TAS1R3, NPY2R, FUT1, DRICH1, FGF21, NASP, FPGT, PLPP7, RPP40, PABPN1L, HLA-C, FCGR3B, XK, POLR2J3,
HOXA2, SLC10A3, PRR18, TLCD4, CEBPE, ZNF843, MAP4K5, DNTTIP1, MAP7D1, CEACAM5, EPHA1, RNF225, STEAP4, SNAP47, DDX11, TPGS1, GPR20, HGFAC, EPN3, IFT172, TLR5, DPAGT1, SNRPD2, PKP3, TOX2,
PROCR, BICRA, KBTBD12, RABIF, TNFRSF17, ARMCX5-GPRASP2, SMIM29, TEX28, NKIRAS2, POLR1D, VPS8, TKTL1, LCAT, C1QTNF2, VN1R4, FLOT1, SERTM1, OR1A2, CNOT6, PALS1, HSPB7, ZNF679, GLMN, RNF34, TFF2,
OAS1, ZFTA, TRIM7, MYH16, OR52P1, ERBB4, DMKN, HECW1, GRK2, ANKRD50, TMEM119, RD3L, PENK, NUMB, RIMBP2, FOXD3, ZYX, APOBEC3G, FBXO41, ITPR2, NUFIP1, GPALPP1, PPIE, JPH3, TMEM232,
ATG4D, GOLGA6D, GOLGA6B, NAPSA, CCL19, CST5, RIMBP3C, RIMBP3, JRK, ATRX, SNAPC1, TMEM238L, NENF, PARD6G, CRMP1, EPPIN, SYBU, EPPIN-WFDC6, EPAS1, MYH3, GYPB, ACAP3, SAMD9, PVRIG, TSPAN4,
ASB8, PLIN4, AKR7A2, RHOD, PLPPR4, KCNA3, GABRR1, OR8B12, HOXD10, GRAP, PMF1-BGLAP, ACY1, CDCA7L, MXD4, HYKK, ZKSCAN7, P3H3, RASGRP2, OR9A4, CD8A, SLC6A1, TBC1D24, VCAN, HOXD4, ARHGDIG,
CEP72, YIPF4, TRAPPC11, AHDC1, CLASP2, TBX1, ATP6V0E1, RGS9BP, ACTL6B, GRK5, TSPEAR, MAGEA9, RNF207, TTPAL, APRT, SLC2A7, CIITA, DSCAML1, GRAMD1A, DAZ4, FLT3LG, GLCE, PSD4, RAD52, ERC1,
BMAL1, HAMP, EFCAB10, TAF1D, MED17, XPA, ZNF579, SLC2A8, POU4F3, USP18, MYC, RPL12, LRSAM1, GALNT11, ATP1A3, ANKRD12, DNAH17, TTC34, CKM, DTX3, PQBP1, SLC23A3, EID2, SPATA31D1, PIP4K2C,
OR10D3, CSPG4, PGM3, PODNL1, CXCL12, HSPBP1, AKTIP, AP3S1, AGFG1, TMEM151A, NACAD, STK35, SLC20A1, FDXACB1, ZNF513, SEC14L5, FRG2C, FRMD3, SERPINB5, BASP1, MPZL2, GDPGP1, UNC119B, SLITRK1, FAM76A,
OR5W2, ZFP1, NEURL4, TBC1D23, POLD1, BSX, FOLR2, UTP14C, TUBB3, SLC35G1, ARHGEF5, RAB4B, DNAH7, PKN3, FRAS1, CERS2, ZNF154, TPPP, JTB, CFAP161, APOC4, CD70, CPZ, UPP2, DPPA2,
NBPF3, ECHS1, SDR9C7, COL6A5, USP39, SPAG8, RTN4R, SPINK1, C2CD4D, TRIP6, KRTAP27-1, ACTA2, DAGLA, PF4V1, SNX8, CCDC12, SBDS, GDF5, OR5A2, ZBTB38, UBE3A, ADGRF1, MPP3, TCN2, LCTL,
PES1, MPP2, TLCD1, HECTD3, PTPN1, AQP10, HES2, ESPN, CYP2C18, DBX2, MAGEA4, PNPLA2, RSPH9, MEIS2, PLEK, CLEC4M, ADCY1, RELA, PVALB, ZBTB37, ADO, KLHL35, MYO18B, ZMYM5, SECISBP2,
ATP8B3, ZNF879, APOA4, DCUN1D2, ZBTB22, BHLHA15, CEP295, EED, MRPL12, GRK7, KLHDC8B, SMIM5, HOXC5, PPA2, GNA15, SERPINA9, RAB1B, PRPS1L1, SEPTIN9, MAGT1, DNAJC6, CMKLR2, VRK3, UROD, NTMT1,
TMEM72, RFX4, MED30, EIF3L, ARAP3, CEACAM4, ENTPD5, TNFRSF14, KRT33A, GOLGB1, CHRM2, MMEL1, SEMA4A, ANO10, PPFIBP2, LIN37, DRC5, PTX3, KDELR1, NWD1, ACOT6, NPIPA8, RASSF3, CYP2A7, LTB4R,
CACNG7, GJB7, CIDEB, TMEM37, MAP1LC3B2, IPO9, ACAD8, SQSTM1, DENND3, ATRN, AQP12A, RFX2, ERVMER34-1, KIAA0040, BCL2L2, PPP1R15B, CLSTN1, SUPV3L1, HRCT1, SLC38A10, KRT76, USP40, SEPTIN3, MAGEC3, BRF2,
RBM34, HOXA7, GPR119, CCDC25, CYSRT1, MFAP3L, NFATC3, DRC1, ACSM1, INPP5D, RTP2, CRK, PRRC1, DNAJC22, TXNL4A, IQANK1, PANO1, ATOH7, MBD3L1, PRAMEF15, GLS2, MIA, BCLAF1, B4GALT1, PLCH2,
CASKIN1, SPACA3, EGFL7, LGALS7B, PRR22, SNTB2, COQ4, IL1R1, SHF, TPRA1, RBMXL1, KYAT3, ACTR3B, ZNF8, DDB1, KRTAP10-10, CTSL, ENC1, TUSC2, MICAL3, PRR5, RTL1, RBFOX1, CYBB, GADD45GIP1,
AQP3, THYN1, UBTFL1, CA12, ATP6V1B1, ALKBH6, BHLHE40, CCDC157, NDUFA6, CCL3, OR10AD1, MOSPD1, MXRA7, ILDR1, OXA1L, AKR1B10, FZD9, ZNF565, ERCC8, JPH2, CD59, CRB3, ARG2, LY75-CD302, LRRC75B,
TMEM225, TP53AIP1, CAPRIN2, FFAR1, TRIM5, OR56A3, SCGB3A1, ERP29, AHSG, SLC15A2, NOX1, RAD54L, FRRS1L, DGKZ, STK24, OR10P1, SPINT4, ENGASE, CCDC120, PLS3, ZNF518B, DHRS3, MYLK2, HORMAD2, CIMAP1C,
ZSCAN21, WDR54, KCNH6, RBM6, DCAKD, GSKIP, ATG2B, OLAH, CADM1, TXLNA, WDR81, RASD2, H2AJ, UPF1, IFT52, TPR, SAMD12, LRRC8A, H2AC4, KIF18A, METTL15, CD63, DAZL, QRFPR, YIPF2,
TIMM29, KLK6, CHAMP1, SRSF10, CHRM4, NEUROG3, DNAJC30, SDR16C5, PABIR1, CEP85, FAM117A, UBASH3A, GDF11, ANKMY1, BRWD1, TBC1D28, GNRH2, IVD, SDCBP, TAOK3, MSL3B, ANXA9, KLK15, KXD1, TBC1D10C,
OR4C11, KIAA2012, CENPX, GBA2, PRR15L, KRT6B, KRT6C, MROH8, PRAMEF12, ZNF563, EP400, GDF10, ABCG4, TMEM92, FPR1, UNC45B, EDC4, KRTCAP3, FZD10, KLRG1, GPAT3, TRIM22, RTF1, GPR137, RBSN,
MRGPRX3, BPIFB3, KIF25, AP4B1, LARP4, MTARC1, EEF1AKMT3, IFT38, NEU4, GPX1, ARMC12, PTPN2, C8B, MRPL11, LY6D, DMRT2, CPNE4, FCRLA, ADAMTSL2, ZDHHC12, PCDHB5, PLEKHD1, RINL, ZSCAN26, CPNE9,
PEX16, SLC25A5, APOBEC1, GXYLT2, OR10G3, SPTBN4, DCPS, CHURC1-FNTB, CPO, DEFB132, OBP2A, KLF18, GPT, TMEM219, CCL3L3, TUBB, CCDC89, ITGB8, STS, RNF103-CHMP3, ALX1, FTO, IDO1, PTPN11, TMEM164,
CCDC182, DNAJB4, SH2D1A, CSNK1A1, MMP13, MAIP1, APOC1, MCRS1, PRPF40B, OR2A12, ZNF257, OR13J1, PRPH2, IFI35, DROSHA, ALOX15, TCF25, USP45, OR51E2, OR51C1, RNF112, N4BP3, KCNV1, PPCS, EFNA5,
RSL24D1, GSDMA, LY96, TMEM91, RPS27L, AGER, ZNF716, KRT35, SGSM1, TGM1, UTP25, NT5C2, GJB2, SPTBN2, NPIPB5, CEP78, ANKRD53, EXTL1, PIGV, TIMM22, EVL, CCDC74A, RPS26, SIGLEC15, CYP11A1,
COASY, ETFBKMT, PRDX3, TOR1B, TGIF1, OR8S1, KMT5A, STT3A, PORCN, RPS11, SLC25A21, PDCD1, KRTAP10-6, ZNF654, BPIFB6, RWDD1, ZNF280A, TUSC3, SOSTDC1, ANXA2, PRKAB2, SCML1, DEFB129, GLT6D1, PPP2CB,
NMRAL1, PCOLCE2, NDUFB7, CIB3, MDFI, TMEM100, IL2RB, TSPYL1, HR, COQ10A, C3, PTCHD4, KLLN, MLDHR, R3HDML, EFNA4, EFNA4-EFNA3, ZBED8L, GTF2IRD2B, RASD1, CCDC81, GPD2, GID4, ATPAF2, CSDC2,
CHCHD1, TM4SF18, RAB7A, SMIM44, GNPTAB, MYO15B, CFAP276, XYLB, SCYGR7, CDC42EP2, NCOA7, PPIF, MC2R, LZTS2, WBP1L, IKZF1, SGSM3, GDPD3, FAM107A, CD2AP, EXOSC7, PLA2G2F, ERICH5, MORN3, CELF6,
ANKK1, MTMR9, NIPSNAP2, YPEL5, HIRIP3, SLC5A2, SLC23A1, TOMT, IL24, SIRPD, FAM131A, LY9, LHFPL7, MFSD2A, CARS1, KRT78, HNRNPA0, MBL2, KRT2, CD177, BAMBI, SRGN, PHOSPHO1, P2RY6, UPF3A,
NXPH2, EREG, PRAMEF4, XPC, LSM3, UVRAG, FUBP3, HACD4, TBC1D22A, WDR24, VGLL4, CHI3L2, SPOCK1, TMEM150B, CHI3L1, TNFRSF18, FCGR2A, KPLCE, MMRN2, MEN1, WDR73, SNAPC2, RPLP2, GC, BABAM2,
APOA5, HEMK1, CDC42, TRIM50, TRIM74, FOXK1, FKBP6, IL12RB1, TNFSF4, TNFRSF4, DAPP1, CALHM1, PRRX1, GNAZ, RGS21, LOC100288966, ENDOG, SPATA21, ABCC12, KRT25, FCN3, SP100, ALOX15B, ACOT7, FABP6,
KRTAP25-1, TMEM214, SIGLEC10, RLBP1, DGKK, CIROP, RFC2, AVIL, ZKSCAN5, BCR, FAM186B, RAB4A-AS1, CC2D2A, NCBP2L, CRABP1, SYSRN, PRRX2, KRTAP10-3, ARL9, SLC26A2, BEST3, MKNK1, MOB3C, ADAP1, AIDA

Link: https://ncbi.nlm.nih.gov/gene/55659
